Organism: Homo sapiens
Source: Enrichr library Virus-Host PPI P-HIPSTer 2020
Set type: human proteins that interact, or are predicted to interact, with a virus or viral protein
Resource: http://phipster.org/

Genes (95):
- APP (amyloid beta precursor protein)
- ARHGEF4 (Rho guanine nucleotide exchange factor 4)
- ATM (ATM serine/threonine kinase)
- B2M (beta-2-microglobulin)
- BAG3 (BAG cochaperone 3)
- BOLL (boule RNA binding protein)
- BRCA1 (BRCA1 DNA repair associated)
- BRDT (bromodomain testis associated)
- CD8A (CD8 subunit alpha)
- CDK2 (cyclin dependent kinase 2)
- CELF1 (CUGBP Elav-like family member 1)
- CELF5 (CUGBP Elav-like family member 5)
- CELF6 (CUGBP Elav-like family member 6)
- CPEB2 (cytoplasmic polyadenylation element binding protein 2)
- CSNK2A1 (casein kinase 2 alpha 1)
- CTNNB1 (catenin beta 1)
- DIAPH1 (diaphanous related formin 1)
- DTX3 (deltex E3 ubiquitin ligase 3)
- EEF2 (eukaryotic translation elongation factor 2)
- EFTUD2 (elongation factor Tu GTP binding domain containing 2)
- EGFR (epidermal growth factor receptor)
- ELAVL1 (ELAV like RNA binding protein 1)
- ENAH (ENAH actin regulator)
- EP300 (EP300 lysine acetyltransferase)
- ESR1 (estrogen receptor 1)
- EZR (ezrin)
- FASLG (Fas ligand)
- FBXO11 (F-box protein 11)
- FHL2 (four and a half LIM domains 2)
- FMNL1 (formin like 1)
- FN1 (fibronectin 1)
- FUBP1 (far upstream element binding protein 1)
- GRB2 (growth factor receptor bound protein 2)
- GSK3B (glycogen synthase kinase 3 beta)
- HDLBP (high density lipoprotein binding protein)
- HNRNPA0 (heterogeneous nuclear ribonucleoprotein A0)
- HNRNPA1 (heterogeneous nuclear ribonucleoprotein A1)
- HNRNPA2B1 (heterogeneous nuclear ribonucleoprotein A2/B1)
- HNRNPA3 (heterogeneous nuclear ribonucleoprotein A3)
- HNRNPC (heterogeneous nuclear ribonucleoprotein C)
- HNRNPM (heterogeneous nuclear ribonucleoprotein M)
- HNRNPR (heterogeneous nuclear ribonucleoprotein R)
- HSP90AA1 (heat shock protein 90 alpha family class A member 1)
- HSPA5 (heat shock protein family A (Hsp70) member 5)
- LILRB1 (leukocyte immunoglobulin like receptor B1)
- LRRK2 (leucine rich repeat kinase 2)
- MEX3C (mex-3 RNA binding family member C)
- MSN (moesin)
- NOL8 (nucleolar protein 8)
- NONO (non-POU domain containing octamer binding)
- NPM1 (nucleophosmin 1)
- NTRK1 (neurotrophic receptor tyrosine kinase 1)
- NUCLEOLIN (nucleolin multifunctional protein)
- PABPC1 (poly(A) binding protein cytoplasmic 1)
- PCBP1 (poly(rC) binding protein 1)
- PFAS (phosphoribosylformylglycinamidine synthase)
- PTBP1 (polypyrimidine tract binding protein 1)
- RBM25 (RNA binding motif protein 25)
- RBM8A (RNA binding motif protein 8A)
- RBMXL3 (RBMX like 3)
- RPL24 (ribosomal protein L24)
- RPS20 (ribosomal protein S20)
- SART3 (spliceosome associated factor 3, U4/U6 recycling protein)
- SBDS (SBDS ribosome maturation factor)
- SFN (stratifin)
- SFPQ (splicing factor proline and glutamine rich)
- SPINK6 (serine peptidase inhibitor Kazal type 6)
- SRC (SRC proto-oncogene, non-receptor tyrosine kinase)
- SREK1 (splicing regulatory glutamic acid and lysine rich protein 1)
- SRPK2 (SRSF protein kinase 2)
- SRSF1 (serine and arginine rich splicing factor 1)
- SRSF10 (serine and arginine rich splicing factor 10)
- SRSF2 (serine and arginine rich splicing factor 2)
- SRSF5 (serine and arginine rich splicing factor 5)
- SRSF9 (serine and arginine rich splicing factor 9)
- STAT1 (signal transducer and activator of transcription 1)
- STAT3 (signal transducer and activator of transcription 3)
- SUMO2 (small ubiquitin like modifier 2)
- SYNCRIP (synaptotagmin binding cytoplasmic RNA interacting protein)
- SYVN1 (synoviolin 1)
- TARS1 (threonyl-tRNA synthetase 1)
- TP53 (tumor protein p53)
- TRAF6 (TNF receptor associated factor 6)
- TRIM28 (tripartite motif containing 28)
- U2AF2 (U2 small nuclear RNA auxiliary factor 2)
- VARS1 (valyl-tRNA synthetase 1)
- VCAM1 (vascular cell adhesion molecule 1)
- WASF1 (WASP family member 1)
- YWHAB (tyrosine 3-monooxygenase/tryptophan 5-monooxygenase activation protein beta)
- YWHAE (tyrosine 3-monooxygenase/tryptophan 5-monooxygenase activation protein epsilon)
- YWHAG (tyrosine 3-monooxygenase/tryptophan 5-monooxygenase activation protein gamma)
- YWHAH (tyrosine 3-monooxygenase/tryptophan 5-monooxygenase activation protein eta)
- YWHAQ (tyrosine 3-monooxygenase/tryptophan 5-monooxygenase activation protein theta)
- YWHAZ (tyrosine 3-monooxygenase/tryptophan 5-monooxygenase activation protein zeta)
- YY1 (YY1 transcription factor)

Gene set: Human papillomavirus type 83 transactivator (gene: E2)
